positive regulation of macroautophagy
Homo sapiens, miEAA, miRPathDB GO Biological process mature

microRNAs (12):
hsa-miR-186-5p, hsa-miR-34a-5p, hsa-miR-20b-5p, hsa-miR-199a-5p, hsa-miR-93-5p, hsa-miR-221-3p, hsa-miR-140-5p, hsa-miR-106b-5p, hsa-miR-16-5p, hsa-miR-6810-3p, hsa-miR-145-5p, hsa-miR-17-5p
